GO term: post-anaphase array microtubule
Species: Candidozyma auris
Database: Gene Ontology annotations
Description: Any microtubule that is part of a post-anaphase microtubule array.
Identifier: GO:1905759
Synonyms: microtubule of PAA; microtubule of post-anaphase array; microtubule of post-anaphase microtubule array; microtubuli of PAA; microtubuli of post-anaphase array; microtubuli of post-anaphase microtubule array
Parent terms: is a microtubule; part of post-anaphase microtubule array
Aspect: cellular component
Evidence codes: IEA electronic annotation

Genes annotated directly (1):
- B9J08_000970: located in, IEA
